Organism: Homo sapiens
Source: miEAA, NPInter mature

microRNAs (16):
- hsa-miR-506-3p
- hsa-miR-302b-3p
- hsa-miR-216a-3p
- hsa-miR-373-3p
- hsa-miR-127-5p
- hsa-miR-615-3p
- hsa-miR-133b
- hsa-miR-27b-3p
- hsa-miR-4319
- hsa-miR-3681-3p
- hsa-miR-302a-3p
- hsa-miR-212-5p
- hsa-miR-520d-5p
- hsa-miR-221-3p
- hsa-miR-491-3p
- hsa-miR-342-3p

microRNA set: NONHSAG005770
